# SMC1A

Organism: Homo sapiens
Source: Harmonizome dataset Pathway Commons Protein-Protein Interactions
Set type: interacting protein
Association: protein-protein associations from low-throughput or high-throughput protein-protein interaction data
Measurement: association by data aggregation

structural maintenance of chromosomes 1A. Proper cohesion of sister chromatids is a prerequisite for the correct segregation of chromosomes during cell division. The cohesin multiprotein complex is required for sister chromatid cohesion. This complex is composed partly of two structural maintenance of chromosomes (SMC) proteins, SMC3 and either SMC1B or the protein encoded by this gene. Most of the cohesin complexes dissociate from the chromosomes before mitosis, although those complexes at the kinetochore remain. Therefore, the encoded protein is thought to be an important part of functional kinetochores. In addition, this protein interacts with BRCA1 and is phosphorylated by ATM, indicating a potential role for this protein in DNA repair. This gene, which belongs to the SMC gene family, is located in an area of the X-chromosome that escapes X inactivation. Mutations in this gene result in Cornelia de Lange syndrome. Alternative splicing results in multiple transcript variants encoding different isoforms. [provided by RefSeq, Jul 2013] (NCBI Entrez Gene Database, 8243)

Genes (2042):
RPA2, MAP2K2, TAF5L, RAB25, RPL19, PICK1, XPO6, DNTTIP2, NUP37, RPL3L, CTNNA1, TAOK3, RAPGEF4, HSP90AB1, ANK2, RBM25, NCBP1, RPS27L, USP10, PPT1, ALDH3A2, VCP, SREK1, VPS16, SMAD4,
PRKCD, HGS, GTF3C1, JAK1, DCTN1, DYNC1I2, UPF1, ERAL1, DYNLRB1, EPS8L3, SH3GLB2, CDSN, WDR62, NSDHL, HSD17B12, MAD1L1, ESR1, SUPT16H, CDC20, FYTTD1, SEPTIN2, CWC27, EEFSEC, RBM17, PCF11,
MET, SRSF4, SRSF2, PUM1, KIF27, SMARCAD1, HSPA5, ATG2B, ELF2, BAIAP2, PCNA, EXOC7, SEC23A, SCARB2, SART1, CCT5, GNAQ, FAF2, ETV6, HAUS7, CKAP4, RAB21, SLC25A5, PHLDA3, SNX7,
LAD1, SPTLC1, RPL4, TBC1D10B, RALB, RSU1, CSNK1D, RAB6A, RFX5, SEPTIN7, HHIP, ACSL1, LRRC15, RPL29, STARD10, CLPB, GARS1, KRT6A, GAPVD1, RPL36AL, SCYL1, CLCN7, LRP10, CSTA, PHB1,
WDFY1, PICALM, PSTPIP2, TNPO1, CDK20, ERGIC2, ACAD11, CPT1A, TBCD, TTF2, EIF3I, PDCD6, TGM3, TM9SF4, DDX5, NFATC4, RANBP1, NME2, WASHC4, SHOC2, CPNE3, STXBP2, RBM28, ASAH1, KRT78,
SFPQ, STAG1, RANBP9, FDFT1, CTCF, RAB10, ARFGEF1, ACAT1, DNAJC10, RPL7A, ATG16L1, RNF17, STRAP, AMBRA1, KIF2A, MOGS, MLF2, NDUFS2, STAT1, AGO2, MBD3, KIFC1, PARP1, LRCH4, DZIP3,
CCNC, CEP170B, LRRC47, DPM1, PLA2G4A, SMARCD1, PTBP3, ANXA3, CIB1, SEC31B, IGF2BP3, KIF5B, RFC1, EXOC3, TRIM41, HSPB1, ERC1, ARHGAP1, TCOF1, CAMKK2, DDB1, OSBP, ASB2, RAB5A, DDX23,
ATRX, ATG3, ATG4B, HNRNPK, EEF1A1, SLC30A9, NEK4, EPPK1, ERP44, KEAP1, DAZAP1, CWC15, HR, DDX24, ORC2, NUP107, PPP2R1A, SPAG5, TSC1, PLEKHG1, SNAPC4, RDH11, YKT6, PPM1A, SNRPD2,
MDN1, RAB18, CCNT1, ATP6V0D1, PRCC, WDR36, MVP, RAB7A, PLA2G4B, ATP2B4, LAMP1, RBBP7, CPSF2, SUMO2, RABAC1, NF2, PIKFYVE, VIM, SRP72, CHD3, SLC25A33, BCAP29, RPS19, NPM1, PPP6R1,
PABPC3, DYNLL1, COPG1, PSMD2, SELENBP1, PTOV1, PWP1, CASP4, TRUB1, MSH2, WDFY3, RPS16, MAIP1, RAB4A, EIF3G, RAB8A, DOCK6, EIF2B3, ARL8B, ARL5A, RPS6KA1, CPSF1, PHLDA2, VAMP8, OBI1,
DOCK5, ATP6V1H, PSMB2, YEATS4, RPS15A, SNRPE, STIM2, DGAT2L7P, GOPC, RPS28, GEMIN2, HNRNPU, NAP1L1, LMO7, SMARCA1, LARP1, RPL5, AIFM1, MAGED1, KPNA1, SEPTIN10, RPL32, RPS9, SPRR1B, HAUS1,
CEBPA, ESYT2, PPFIA1, KLC4, RAD21, GSK3B, MAGEE2, KDM1A, SNAPIN, HNRNPA1, P4HB, SMARCC1, TPM4, APC, CTNND1, LSG1, TUBB, AFG2A, LRRC40, MAST3, PTPN6, HSPA4, DDX39A, KIF4A, THRAP3,
NOP58, PRKRA, POLD1, MGMT, THOC2, HADHA, TEC, EHD1, NSF, AKAP8L, MED26, ATP1A1, GCN1, PPP6C, HTATSF1, WIZ, RHOA, CALU, CIP2A, RPS12, SH3PXD2A, MYCBP2, POLA1, MED17, PPIA,
PCMT1, MON2, EIF2S2, BUB3, PDLIM7, PTBP2, HAX1, KRI1, ATP5F1C, HP1BP3, USP48, SHC1, POLR1A, RBM39, EIF2S3, HSPA6, GABARAP, RBMXL2, EXOSC10, STAM, TRAP1, AP3D1, COPE, SLC7A5, STT3B,
ATP1B3, SSR4, EXOC4, SNX2, AAMP, HCFC1, MED14, MED1, STAT3, GOLPH3, DUSP3, TBC1D4, RRP1, VPS4B, HIP1R, COPB1, RPS6KA4, G3BP2, UNC45A, TCP1, NSUN5, H2BC21, SMC3, TMEM161A, COG5,
KRT5, BRD7, RPL17, MED16, RAB5C, YY1, SHROOM3, PSMC1, G3BP1, MYBBP1A, SMARCA2, TRMT1L, CSNK2A2, MAD2L1, RPL18A, STIM1, STUB1, MSH3, MED20, ARF1, SCYL2, DIDO1, PRKAB1, NFKB1, HMGA1,
RPS6KB2, RPLP2, ATP6V1D, SNX8, SF3A2, USP11, USP7, ALB, RDH13, NCAPD2, RAB19, DMAP1, TXLNA, PGAM5, VPS33B, SRP54, ATP6V1C1, RPS8, PRKCI, DNMBP, TFIP11, BRIX1, TRIM45, RPS20, ARPC2,
HDAC5, UCHL3, ILKAP, ACTR2, XRCC5, VRK1, ANXA4, EHMT1, STIP1, TBKBP1, RAB11B, ITCH, METTL13, TUT4, NASP, PLOD3, SMARCE1, GMPS, ZFR, SRP68, ACOT11, SCFD2, ZMYM2, IQGAP3, RFC2,
RIOK1, RBM7, TPM3, AP3M1, GOLPH3L, MAX, MOB1B, PDCD11, S100A9, MRPS22, INTS8, TP53BP2, VPS11, MTX1, PRPF3, GATAD2A, ENTR1, ATP5F1B, VPS29, PLEKHG3, PDCD6IP, HSD17B10, MED27, ERGIC3, TLN2,
NCSTN, PIK3R1, KRT18, RAB14, HNRNPR, PLK1, SRSF6, VPS39, PLEKHA2, RPS25, SND1, MAPKAPK3, GSN, PGRMC1, RBM45, ARL6IP1, DHCR7, EIF2D, ESPL1, USP32, FRMPD3, CASK, FLNC, CNPY3, AGO1,
GYG1, RHOF, ATP5PB, ERBB3, NSMCE3, PSEN1, GAPDH, FNBP1L, VPS4A, LMBR1, DKC1, CSTF1, RPL10L, HNRNPH1, SIGMAR1, LRWD1, ATM, SNRNP27, DHX8, RAB20, PRDX2, GNAI1, SF3B4, SCAF8, CUL1,
H1-2, STEAP3, HSPA12A, LRPPRC, SCAMP1, ENO2, SNRNP200, SMARCA4, XPO1, ACSL3, PPP1R12A, MARK2, ENO1, TLN1, SRSF10, SLC25A3, RBM14, TNK1, ELP1, MED23, CANX, CDC42SE2, KRT82, MRPS27, SNRNP70,
LRRC59, MTOR, EXOC1, BCL7C, MACF1, NF1, PACSIN2, H1-10, RINT1, RABL3, TXN, KIF1A, CNN2, PGRMC2, SNX9, PLEKHA7, RPL13, SNRPC, VAMP3, DHX15, ADD3, BUB1B, SRPRB, SF3B1, CDK2,
DOK7, FLII, GOLGA3, GTF3C2, TUBA1B, COG4, PRDX4, RPS6KA5, DSG1, HOOK2, TIMM50, UBXN1, AHSA1, TMPO, TAOK1, KYAT3, IPO8, HSPA1B, EBNA1BP2, STX17, STK38, RUFY1, ATG14, TBC1D7, IPO9,
SYK, PTP4A1, PDXK, HIP1, TXLNG, POLR2E, HSP90AA2P, UBE3C, PDIA3, KRT31, VAC14, GOLGA7, LRRC1, HDAC1, SSB, PROSER2, SERPINB3, LGMN, H3C2, H4C6, SNPH, STAMBPL1, KIF21A, KNL1, MPP2,
CNOT12, YIF1A, BZW1, COPS6, TMED10, PREPL, PARP4, H2AC4, ERCC1, TRIP13, VTI1A, RUBCNL, MED29, NUP88, STK39, CTNNB1, DUT, DICER1, NAAA, STT3A, KDM1B, ATP6V1A, ATP6V0C, SEC24C, NTPCR,
EPB41L5, AP3S1, STX4, CNN1, HELLS, CLPTM1, ITPK1, KRT8, HLTF, CCT6A, AGL, CDC5L, COMMD3, CADPS2, COPB2, CLINT1, CLCC1, PCTP, ELMO3, PHF1, IK, PCNT, KRT14, MYH9, RAB9A,
EIF3H, USO1, KATNAL2, MTMR3, LYAR, THRA, SNX13, SYMPK, RPLP1, TBL1XR1, HEATR4, MYO6, RXRB, NIPSNAP2, RBM22, RBM4B, RAN, DNTTIP1, SEC16A, TUBB1, SON, SFT2D2, CARD10, ABI1, CHEK1,
TP53BP1, FNIP1, AGPS, EEF1G, EIF3B, NUP155, NUP153, RAB11A, GPC6, RPGR, CDK4, ARHGEF2, NRBF2, STYXL1, HCFC2, NCOA3, UNC93B1, CLASP2, PTGES2, NFIC, PRP4K, IRS4, TNFAIP8, PRPF19, RB1,
TJP2, HOOK1, PRKDC, DDX50, NUP210, CDK3, GTPBP4, KRT71, NUP93, EPRS1, ATP6V1E1, TRIM28, YWHAQ, GTF3C5, TUFM, NRBP1, TUBA4A, KTI12, CDKN2AIP, MARS1, FLNA, RABL2A, RPTN, DNAJA2, DIAPH1,
SNRPA, MME, MAP2K7, CHTOP, UBL4A, NOMO1, GEMIN6, RPL23A, RAB35, APMAP, PRKAB2, CLTCL1, HADHB, TARDBP, MOV10, SEPTIN11, CYLD, ZWILCH, VPS33A, NUDC, ACTR3, KNTC1, RPS2, VPS25, NOTCH2,
RAB1A, NOTCH1, KRT19, ACSL4, RIN1, CDK1, OGDH, RPS17, MED25, PLEKHA1, GEMIN5, NUP50, RCN1, MTPN, VPS51, RPL24, KANSL1, MIF, NCLN, EPS8, AP1M2, NR2C2, DNAJB12, WDR18, BRCA1,
MRPL45, ILF3, CHP1, RIF1, MRPS15, SNF8, LDLRAP1, DNAJB6, ANAPC2, DNAJC7, YWHAZ, MLH1, LETM1, COPA, PHIP, CPSF6, PKM, ACTB, MED12L, SPTLC2, HSP90B1, DTNBP1, SRSF3, SF3B3, SSR1,
NAPA, OSBPL11, TOP2A, GNAI3, RCOR2, ACSF2, ROCK2, RIC8A, FTO, USP39, POLR3E, PTK2, YME1L1, DNAJB2, RPA3, ORC3, STAG2, THOC1, DYNC1H1, DDX42, DDX19A, ANXA11, VPS28, MLKL, LPCAT1,
MAP1S, PDS5B, PPP1R9B, CNOT3, KRT24, PSPC1, PYGL, HDAC2, SCP2, RRAS2, EMD, MYO15B, CLCF1, ACTL6A, NELFB, ARL1, MORF4L1, TEX10, PKP3, URGCP, TANC2, AHNAK, GIGYF2, KLC2, XPOT,
WBP2, TRABD, GM2A, ATP5F1A, GNAI2, RUVBL1, HAUS3, RPS14, RPL30, GCFC2, ARL15, TMED1, DFFA, ERLIN2, AP3B1, DDOST, YWHAE, EDC4, SNRPG, BICD1, ESYT1, RPL36, RPL35A, AIRE, CDK9,
NUMA1, RAB17, PURA, RPS6KA3, TPX2, CCDC106, MISP, NUP205, MCM2, PPP1R9A, DDX47, GFPT1, FUBP1, SNRPA1, TUBB3, RPA1, UBE2S, MAPKAPK2, MED24, KRT85, RPL13A, ATG2A, TRRAP, ACTR1A, GEMIN4,
SEPTIN8, TUBA1A, MYLK2, UBA52, RANBP6, ANXA5, RPL15, BABAM1, TOR1AIP1, NIPBL, CDK12, MED8, ASPSCR1, ARL8A, VSIG8, TMC1, BRD2, HM13, KARS1, U2SURP, EWSR1, BAZ1B, OLA1, PES1, SNTB2,
RING1, AAK1, CHMP1A, DLGAP4, PRMT1, ETV5, LMNB2, TAGLN2, RANGAP1, PLRG1, GTF3C4, PSMC3, FERMT1, SLC3A2, ULK3, NEDD8, NOC3L, UFD1, CDC23, NCOR2, UTP18, SNRPF, YWHAB, PPP6R2, TRIP12,
COPS3, TUBGCP2, CCT4, SMARCA5, SNRPB2, MATR3, PEBP1, LONP1, EIF2B4, MAP2K3, NFKB2, SKP1, DTYMK, CYB5R3, IPO7, FAM193A, SNX27, ERCC6L, MEX3C, RBMX, INTS6, MRPL44, RMDN3, USP8, AP2A1,
PSAP, ARF6, CSTF3, WDR5, FANCD2, CHD6, TBC1D9B, RAD18, PHB2, SCO2, NEU1, SPC25, RTCB, DSP, EXOSC6, NUP98, RSL1D1, CLN5, GNB3, ARHGEF10L, STAG3, KRT75, SETX, EPS8L2, RAB1B,
AURKA, H2BC17, MED13, CAB39, AP2A2, KIF11, TTBK2, BAZ1A, RPS18, COPS5, FLOT1, REC8, NONO, IQGAP1, KIFBP, SGK3, MVB12A, TFG, VPS18, VPS26A, HIRA, MAPK3, RPS23, RRP12, ZBTB7C,
NEDD4, NEK6, HLA-C, SUGT1, PTPN1, AQR, XPO4, MAP2K4, ZNF638, PYCR2, RRAS, PDCD4, KIF20B, CAD, RASSF8, CSK, AURKB, WRNIP1, TWF1, KCTD3, CAPG, NOLC1, FGD3, BLM, PFKP,
WASH2P, CAPRIN1, RUNX1, RPS11, CLASP1, FARSA, SSU72, SMC4, TNRC6B, PLEC, GBA1, VAPA, PITPNM1, KHDRBS1, ZC3HAV1, ABR, COG3, HSPE1, PSMC4, MRPS21, HDAC8, GFAP, STX7, FAM120A, COPG2,
WLS, GATAD2B, ELAVL1, PPP1R7, SNX1, H2AC6, PPP3CB, AUP1, KLHDC2, NUP85, TELO2, EPHB2, DPF2, CCT8, KRT77, BLOC1S1, CDC42BPB, MAPK13, CPLX1, TUBA1C, HNRNPL, TBC1D17, DHRS7, MCM7, ATP2A2,
NIPSNAP1, ANKRD28, NBPF8, MYO7B, RBM34, YWHAG, ERLIN1, NCAPG, CHD1L, SMARCB1, GSDME, SYNJ2BP, CERS1, UPF2, PAICS, USP13, GPRC5A, RBM10, HTT, BRD4, TSR2, ADNP, STRBP, ATG5, RPS24,
RHEB, NELFCD, MTREX, UHRF1, HNRNPH2, TIA1, RPL31, GABARAPL2, TUBA3E, LGR5, SNX6, SCCPDH, ARAF, NAT10, TRAPPC3, RABEP1, ECSIT, STOML2, RFC3, EFTUD2, SUPV3L1, RPLP0, GNAS, TRIM24, PARVA,
FUS, RPL21, EXOC8, KRT35, PACS1, RTN3, DIAPH3, NSD2, DHX30, GOSR1, PPP1CB, GOLT1B, WAPL, SF3B2, PTCD3, NUCLEOLIN, AGK, RPL11, PNN, SNX15, SNRPD3, H2BC13, GPS2, YBX3, PPP2CA,
SMCHD1, ARHGEF1, MAPK14, PAK4, PRDX3, POLR2B, DNAJA3, TBC1D1, PAK1, PTBP1, BDH1, HSPA8, RAP1GDS1, GSPT1, ARHGAP18, HNRNPM, SH3GLB1, PAXBP1, CSE1L, SNAP23, XPO5, ATP5PO, UMPS, ANXA7, ZFPL1,
PABPN1, DRG1, VPS45, SEC23B, NKIRAS2, WASHC2A, EIF4G2, CFL1, GSTP1, VPS35, SERBP1, INTS13, GTF3C3, CHMP5, CLU, DAP3, EIF4A3, RPL34, CPNE1, TOX4, POLR1C, CCT7, RBBP4, STAU1, SNX14,
DOCK1, DGKK, SNW1, MAP1B, EXOC6, TTC27, ARFGEF2, TBC1D15, CDK11A, HNRNPH3, USP24, UBE2M, CENPV, SRSF11, TGM1, TTC19, DNM1L, CACYBP, ABCD3, DNAJB11, EIF2B1, NR2F6, VTA1, SNX18, CDC73,
CEBPZ, THRB, MAPRE1, LAMTOR3, WDR33, BUB1, UCHL5, PSMC5, UBC, SEPTIN9, BZW2, ARGLU1, NDUFS3, CEP192, UTP6, EED, CDK19, USP6, CHCHD3, NPLOC4, PITPNB, RAC1, UBR5, DST, JUP,
PSMD11, EIF2AK2, VAMP7, TOM1, EXOSC3, ARCN1, XRCC6, ANAPC5, RPL27, RPL8, ATAD3A, ESR2, RPS6, PLEKHA5, SPTBN1, DEPDC7, GLYR1, ANXA1, CLTC, PRPF40A, RPS4Y1, MRPL39, PRPF8, LEMD3, MAGED2,
CHTF18, TBK1, PABPC1L, CCND1, XRCC4, ZC3HC1, ARL2, RFC5, NUF2, YTHDC2, GYS1, ACTA2, PPP6R3, ATAD2, PIK3C2B, UBE2Q1, RB1CC1, RACK1, RUBCN, SEC22B, STX16, IRF9, RPL7, RNF8, PIK3C3,
WDR74, RAE1, SCN1A, ESCO1, ANXA6, DYNC1LI1, CYP51A1, KHSRP, FLNB, SPECC1L, MRPS2, PCYOX1, RBM4, RPS13, ARAP1, PUM2, U2AF1, NBN, CKB, KRT1, RNF32-DT, SWAP70, TUBGCP3, TCAF1, EPB41L2,
AP1B1, SHB, HSPA7, MED13L, VPS52, E2F1, EEF1AKMT3, RPS3, HNRNPA3, AKT1S1, TUBGCP4, RAP2B, SNX12, LMNB1, HSP90AA1, INTS3, RAP1A, PFN2, NOP56, KRT9, PFKM, SEL1L, BLOC1S6, FIG4, TAF9,
IQGAP2, MRPS5, HBS1L, C1QBP, TUBG1, CPSF4, GALC, MYO3B, TOGARAM1, FAU, SNX3, AIDA, EHMT2, RANBP2, SYNCRIP, HYOU1, PPP1CC, WDR45, ERGIC1, TAF15, IGF2BP1, PLEK2, KRT10, PCBP1, PELP1,
ZSCAN2, GBF1, GIGYF1, MRPS9, CPSF3, MAPK8IP3, SMAD2, ARHGAP8, NDUFA10, VPS36, CCNB2, HNRNPA0, HNRNPDL, AP1G1, MORF4L2, KPNA2, FGD4, VASP, EIF4A2, RFX1, HNRNPA2B1, LMAN2, GTPBP1, EXOC5, RAB5B,
NR2F2, LRBA, ATP6V1C2, PSMD1, OSBPL10, GRB2, AKAP9, SSUH2, MRE11, INTS1, EXOC2, NEK9, SFT2D3, KRT2, RPN1, ESCO2, FBF1, TGFBRAP1, PAXIP1, CCNB1, ABCF1, STX5, NBR1, RACGAP1, EEF2,
NIBAN2, EIF2B5, RRBP1, FHOD1, RAB11FIP5, DOCK2, EIF4A1, STX12, SIPA1L2, CDC42BPG, TSG101, CC2D1A, SCAMP4, TMOD3, VAV2, CNOT1, RPL13AP3, RPS4X, ARMCX3, PML, TRIM21, EIF3L, RHOG, VAT1, MOSPD2,
SDF4, RCOR1, DDX21, CALR, ARID1A, PRDX6, PPM1B, GDPD1, CDK5, SMC2, SHD, DHX9, APPL2, SH3GL2, PITPNA, RAB23, PSMD3, DOCK8, CHD8, PLOD1, ANXA2, NCOR1, ALYREF, FMR1, HEATR1,
AFG2B, DDX19B, BET1, KRT76, SEC61B, PRRC2C, BAG6, TNFAIP2, H2AX, DDX41, FLG2, FKBP8, PPM1D, ADRM1, RBX1, ACIN1, CHMP6, H3-4, KRT33B, ZWINT, YLPM1, MCCC2, NSMCE2, RCN2, OSBPL3,
BNIP1, SH2D3A, TUBB4B, BIN1, PRPF38B, SMTN, ARHGAP35, XRN2, SERPINH1, KPNB1, HSPA4L, PRKAR2A, ATP6V1G2, LGALS3BP, TM9SF1, CDCA5, PLS1, ACACB, OBSL1, UTP14A, MCM5, ATP6V1G1, COPZ1, KRT16, SUMO1,
BAIAP2L1, CHM, NAPG, MTDH, FANCI, KIF13A, GTF2I, SVIL, MDC1, RAB3GAP2, DDX46, YBX1, SEH1L, RTRAF, LYN, MED12, RPF2, SCAMP2, FBXO6, PHGDH, MAP7, MTA2, TMX1, CDC27, GOLGA2,
TMED9, LAS1L, NUDT1, NDC80, BTAF1, RNF130, KIF2C, EPHA2, SIN3A, KRT6C, DEK, BCCIP, XPO7, API5, PLEKHF2, CHMP1B, RPL22, KMT2D, CAND1, DDX1, ANAPC7, CROCC, RHOT2, DHRS7B, STX18,
RAB2A, MYOF, LMNA, PIN1, ACAP2, HLA-B, SRSF7, GNA14, SGO1, GRTP1, ANAPC1, DDX39B, ENAH, WASF2, HDLBP, DCTN3, GOLGA4, TAP1, STAB1, RABL6, MAPK7, ACTN4, DDX6, PABPC4, ILK,
RBM43, SYNE2, CCT2, CNOT10, HNRNPD, BID, GPAT4, RNF2, CGN, PABPC5, APBB1IP, ILF2, PELO, ZFYVE1, ETF1, DDX3X, GADD45GIP1, ANKRD44, CSNK1A1, RAB3GAP1, BECN1, TBC1D2B, SNX17, ARAP3, CAPZB,
SEC61G, NEDD1, INTS12, RSF1, SCAMP3, COMT, THOC6, MED4, DIABLO, CUL3, FLG, LUC7L2, POLE, UBE2N, STARD7, MTA3, RAD23B, LCN1P1, SMN2, DDX27, RPL18, MAPK8, SACM1L, PKN2, YBX2,
SAXO6, OSBPL8, RAD50, SEPTIN14, C18orf32, SLC27A4, STX3, RO60, NOP2, GRIPAP1, PRAF2, BLOC1S5, RUVBL2, BCL2L2-PABPN1, SNRPB, SCFD1, CLP1, SRSF5, NRAS, EIF2S1, STAT6, ECT2, CAPZA1, GAA, NACC1,
MAP3K6, CHD4, ULK1, CALM1, GUCY2F, DDX20, TOP1, ADAM10, MCM6, HNRNPC, RBM15, DYNC1LI2, GNL3, SF3A1, STARD5, LIN7A, CCDC50, CPSF7, SAR1A, MED9, STAT5A, SRP19, ANKRD11, SNX4, ARF5,
TMEM160, ZNF326, THAP1, BAG2, RBBP5, ACTBL2, RHOT1, RCBTB1, AP2B1, ARF4, MYC, GOLGB1, CTPS1, ACTN3, GNB1, BCLAF1, PPP5C, SQSTM1, NUDT21, CARM1, PRPF6, KRT80, RPL23, ANXA9, NOM1,
EEF1B2, DGKQ, GNL2, TTK, DOP1B, SPECC1, PAIP2, UNC80, DNAJA1, PDZD8, PFN1, AZGP1, LANCL1, WASHC5, REPS1, CDK8, STBD1, BLOC1S4, PPP1CA, PTK2B, IPO5, RPS7, CCT3, DLST, RPL3,
MSH6, EGFR, MAPK1, CCAR1, CHD7, SRSF1, CDC42, KRT13, PBRM1, PTPN9, YAE1, HNRNPAB, POLR2A, DNAJC13, EIF5B, B3GNT1, ARFRP1, ROCK1, FIP1L1, WASL, SNAP29, KRT3, IRGQ, ATG7, SSBP1,
RAB13, RIMS1, PPP4R3A, RAVER1, IPCEF1, SEC31A, RPL10, ATP2A3, LAMP2, SFI1, UTP4, TFRC, ATG4C, CDIPT, PIK3CG, AMOT, MRPS31, UBN1, ARG1, PPP2R2A, GDI2, UBA5, VIPAS39, RFC4, MELK,
RALA, AFG3L2, HIC2, BCAP31, CTTN, RANBP17, IST1, NAGLU, HECTD1, CLTA, RPL14, LIMS1, DDX17, ATAD3B, NRG1, PRPF31, WDR77, RPS26, FEN1, ABCF3, EIF2B2, HACD3, PSMD13, RPS10, USE1,
PDS5A, PRKAA1, IMPDH2, TAP2, TSLIG3A, SNUPN, CHMP2A, SENP3, DHX36, NUP133, LCN1, SF3A3, FASN, SPEN, WFDC5, MIDEAS, SLC7A6, MYO1C, ARHGEF26, HSPD1, AP1S1, FLCN, DNM2, USH1C, RPL6,
SRRM1, EIF3E, HSPH1, SHKBP1, RBM47, HSPA9, BRD8, PARS2, SEC61A1, HDAC11, OXSR1, AKAP8, PRKAA2, VPS37B, CISD2, PSMC6, CHERP, ANKFY1, ACTN1, TOMM70, RASL11A, PDIA6, HNRNPF, SNX5, HIGD1A,
GNA11, EEF1A2, SUCLA2, EXPH5, PLIN3, PCBP2, SLC25A42, RBM12B-AS1, EPHX1, NCAPH, CDC16, HSPA1L, SMARCC2, BLOC1S2, GOSR2, WRN, PPP2R1B, PLEKHH1, SDHA, PUF60, LENG9, MAP3K5, SYCP3, PRKAG2, POLR3D,
ARFIP1, TRAPPC5, HJURP, RAB33B, CUX1, TTI1, ATP6V1B2, HNF4A, RMND1, TRAFD1, NRIP1, GPI, RALY, TRAPPC4, PARVB, PRDX1, VAPB, FTSJ3, MDH2, SRRM2, KLC1, DHX57, GULP1, POGZ, TRA2A,
PSMD12, PPAN, RAI14, GRWD1, DOK1, KRT6B, PMF1, GOLIM4, CTSA, RPL12, SNRPD1, SPTAN1, PSMC2, BCAS2, ZW10, AP2M1, PRPH, ARHGAP17, RTN4, HNRNPUL1, SCRIB, EPB41L3, CLPX, GNPAT, LIN7C,
DSG4, CKAP5, PABPC1, FAR1, ANLN, MYL6, FAF1, PKP1, ABRAXAS2, GLUD1, U2AF2, NLRX1, RAB43, BARD1, ATR, TIAL1, STK24, EHD4, PRKAG1, TAF12, SH3BP1, HUWE1, RPL10A, KCTD10, XAB2,
RPS5, STXBP3, NAP1L4, SYNGAP1, TPR, DCTN2, IKZF1, DNAJB1, TJP1, SNRNP40, RPL28, USP9X, ERBIN, UVRAG, STAT5B, PIK3R4, MED15

Link: http://www.ncbi.nlm.nih.gov/gene/8243
